membrane fission
Arabidopsis thaliana, Gene Ontology annotations

A process that is carried out at the cellular level which results in the separation of a single continuous membrane into two membranes.

Identifier: GO:0090148
Synonyms: membrane scission
Parent terms: is a membrane organization
Aspect: biological process
Evidence codes: IDA direct assay

Genes annotated directly (1):
- DMP1 (transmembrane protein, putative (DUF679 domain membrane protein 1)): involved in, IDA PMID:22530652
